Factor: Cdyl (chromodomain protein, Y chromosome-like)
Species: Mus musculus
Database: ChIP-Atlas target genes
Method: ChIP-seq peaks within 1 kb of the transcription start site, averaged over public experiments; at most 1,000 genes are listed

Genes ranked by mean peak score (1000):
Sfi1, Cacng2, Lrp11, Chgb, Scrt1, Cwc22, Gm51573, Crh, Tmem181a, Asap1, Tmem145, Rest, Washc4, Zfp978, Fut8, Tab2, Usf3, Lims1, Trpm3, Madd, Pdcd2, Kcnj6, Celf6, Dux, Gmnc,
Spire2, Snap25, Cplx1, Tmcc3, Xkr7, Socs5, Hjurp, A730008H23Rik, Sspn, Pja2, Uimc1, Cntnap5c, H2-Q9, H2-Q7, Anks1b, Agtpbp1, Phf20l1, Vps26a, Hpca, Actl6b, Scap, Eea1, Adgrg6, Dgcr2, Slc7a14,
Osbp2, Rab28, Ccni, 2010109A12Rik, Dpp9, H2-Q8, H2-Q6, Fbxo4, Sst, Exoc6, Nfia, Rab3ip, Atp11b, Hace1, Erdr1x, Slc4a7, Tmem42, Cenpw, Efcab6, Usp34, Olfm3, Marchf11, Kcns2, 1600014C10Rik, Acsl6,
Lrig3, Gria2, Ror1, Cnot2, Zbtb35, Twf1, Kat2b, Ep300, Prdm4, Sgms1, Golph3, Ube2n, Slc26a5, Hcn3, Rhobtb1, A930033H14Rik, Tbl1xr1, Plagl1, Cacna1a, Brpf3, Pwwp2a, Lage3, Jade1, Wwc2, Rxylt1,
Sub1, Ube2f, Cyth3, Zfr, Scamp1, Letmd1, Cacna2d1, Tmem65, Nup50, Trim67, Rnf38, Fam171a1, Gclm, Unc5a, Lhfpl4, Lhfpl2, Lamp1, Zfc3h1, Thap2, Rufy2, Tbkbp1, Kcnh6, Ank, Btf3, Sec63,
Abhd17b, 1110059E24Rik, Usp25, Ube2r2, Stxbp5, Gclc, Cebpg, Slc2a13, Kcnmb4, Fbxo11, Tbca, Pcbp2, 1700113H08Rik, Pkib, Frs2, Atp2b1, Npr3, Dyrk2, Socs6, Msi2, Oxr1, Nudt4, Atp1a1, Glra1, Syt14,
Ppfia2, Epb41l2, Atxn7l3b, Uhmk1, Ttc14, Rfx6, Galnt7, Rai1, Hcn2, Rnf146, Cs, Golga7b, Cmya5, Gatad1, Jmjd1c, Sh3d19, Zfp384, Pum2, Gpr6, Ranbp2, Ncoa7, Unc13a, Pcmt1, Lats1, Fyn,
B4galt4, Zmym4, Rnf19a, Thbs4, Rbfox2, Nap1l1, Cnn3, Ppm1b, Kdm3b, Zfp91, Zfand3, Prrc2a, Lpxn, Atxn10, Top2b, Cyrib, Baz2a, Stk17b, Nt5dc3, Adad1, Slc2a12, Xxylt1, Osbpl8, Plekhg1, Cep43,
Ccdc92b, Sephs1, Gm3636, Tob1, Nrsn1, Zcrb1, Pphln1, Ilrun, Gls2, Fam3c, Chd3, Prep, Pkd1, Hsf2, Dnmt3a, Spdya, Rrs1, Ctnna2, Ccnyl1, L3mbtl3, Oga, Dgka, Tomm70a, Akain1, Lifr,
Fcho2, Cpsf6, Tmem248, Rab5a, Gm3739, Elovl7, Rims2, Nadk2, Snx16, Prlr, Purb, Efr3a, Tmem243, Pfn2, Enpp1, Cdk17, Bcl6, Wwp1, Gxylt1, Nt5c2, Vezt, Fgd6, Epb41, Prkaa1, G3bp1,
Cnot6, Sim1, Npm3, Nek9, Fbxo43, Hipk2, Tsr3, Rab40c, Naa15, Gnptg, Igsf3, Btaf1, Snx9, Papolb, Pcnp, Ric3, Foxp1, Nap1l5, Fnip1, Sh3bp2, Ipo11, Gm2237, 2610042L04Rik, Sem1, Satb1,
Hopx, Fbxo28, Zfp598, Stxbp5l, Paxip1, Maz, Gabarapl2, Pacsin2, Eaf2, Alx1, Kmt2d, Iqsec3, Fmnl3, Tarbp1, Alk, Adgra3, Abcb4, Stk11, Prmt3, Camkk2, Aftph, Sod1, Rtn4, Mapkapk5, Tmem266,
Slc49a4, Rfx3, Dcaf1, Cep85l, Snap47, Jmjd4, Gm7972, Smarcd2, Rgmb, Limk1, Srebf2, Polk, Gpbp1, Cert1, Mllt3, Gopc, Diablo, Btbd9, Pgrmc2, Reep5, Pak2, D3Ertd751e, Capza2, Adipor1, Rac1,
Chst1, Srm, Large1, Colgalt1, Zfp219, Wdr17, Prickle1, Erbin, Synj1, Pex7, Ankrd52, Qng1, Ppm1e, Obox6, Nrbf2, Bach1, Ppp1r12a, Gsk3b, Slf1, Siah1a, Perp, Irf2, 2210408I21Rik, Hapstr1, Rfx2,
Garem2, Zfp672, Hrh2, Cep83, Mrtfb, Elavl2, Brwd1, Pds5b, B230219D22Rik, Wasf1, Hectd4, Cdc40, Zdhhc17, H3f3a, Eif4g1, Calb1, Vangl1, Ubp1, Cplx2, Cand1, Rev3l, Pawr, Klhl24, Irak3, Hic2,
Dlg1, Dhx15, Bend4, Zfp655, Stk38l, Rtn2, Eml5, Mios, Dennd6b, Smurf1, Rcor3, Ppp1r2, Panx2, Gns, Frmd6, Eml4, Zfand5, Slc25a3, Nipsnap2, Usf2, Rnf11, Macroh2a2, Mthfd2l, Crebzf, Add3,
Rftn1, Rbm11, Cdk8, Zfp105, Twsg1, Dbx2, Sft2d3, Scaf4, Igsf11, Dnajc21, Asf1a, Akap7, Scgn, Mbnl1, Cbfb, Upp2, Ube2g2, Acvr1, Otulinl, Nfkbia, Cdv3, Wiz, U2af1, Gpr156, Gnaq,
Clgn, Cflar, Pten, Ptbp2, Meiob, Gabra1, Ddx39b, Rab5b, Nfat5, Myl12a, Esrrg, Carnmt1, Gnptab, Selenot, Rasa1, Hmgxb4, Zdhhc7, Xpot, Tra2b, Mob2, Lcorl, Abca12, Lox, Dnajc25, Clint1,
Tmpo, Lhfpl5, Epm2a, Cd63, A930007A09Rik, Usp15, Prune2, Mb21d2, Klhl5, Tagap1, Pgap6, Peli1, Celf4, Scn8a, Syt6, Lpin2, Csnk1d, Unc5b, Tnfrsf21, Rarb, Mtmr12, Ripk2, Smarca5, Reep3, Nr2c1,
Marchf9, Elob, Tmem131, Sema5a, Pclo, Rab11fip2, Adcy9, Sobp, Scg3, Rnf8, Asns, Zbtb39, Ywhah, Xbp1, Slc15a4, Lrrc75b, Adarb1, Dvl3, Wipi2, Bltp3b, Stox1, Sertad2, Map2k6, Itgb1, Ube2l3,
Suz12, Slc48a1, Or2i1, Ap1ar, Ttll11, Rhobtb3, Slc72a1, Zfp622, Rabep1, Fbxw4, Coq2, Brd1, Zbed4, Srpk1, Smpdl3a, Scaf11, Rad23b, Ascl4, Raet1e, Raet1a, Plekhh2, Kctd20, Tnks, Plcl2, Meioc,
Kbtbd12, Gpam, Adar, Ube2v2, Tmem165, Ptar1, Lig4, Isl1, Ckap4, Agpat5, Abhd13, Rassf3, Pde8b, Adipor2, Ubr4, Tcea1, Slc30a4, P4ha1, Mycbp, Il20ra, Mcu, Srsf9, Sar1a, Cdk5r1, Hlcs,
Atrx, Rin3, Pkn2, Pdp1, Fxr2, Cd47, Rnf217, Rnf149, Ogfrl1, Man1a, Gdnf, Bmpr2, Atxn7, Adgb, 0610030E20Rik, Ptpn11, Ptges3, Polr2b, Noa1, Zfp811, Ddit4l, Sgk3, Eid1, Dnajb4, Atf4,
Xpnpep1, Stip1, Ttll8, Tmem11, Paip1, Asph, Rpap3, Rasal2, Ppp1r3d, Pkp2, Fxn, Fam217b, Btg1, Serpinb6a, Mboat2, Ephb3, Aggf1, Prdm5, Ece2, Slc25a23, Rfk, Mettl24, Ppp4r4, E130308A19Rik, Camk2n2,
Ap1g1, Smad1, Lypla1, Gspt1, Pgap2, Ndufaf2, Vkorc1l1, Mlec, Lrig1, Cd164, Vgll3, Trim8, Mgll, Kmt5b, Iglon5, Gabra2, Cd83, Oard1, Nfya, Mkln1, Brsk1, Vat1l, Tbc1d30, Syce3, N4bp1,
Mepce, Fkbp5, Trim24, Slc12a5, Fgf20, Abi1, Tmcc1, Tapt1, Ppp3r1, P3h2, Mia2, Get4, Dlgap4, Rps20, Ube2e3, Slc24a3, Plppr4, Mtdh, Fgl2, Baz1b, Ankrd54, Ythdf3, Srf, Smo, Slc25a24,
Supv3l1, Gpr85, Fndc1, Cnbp, Adpgk, Tmed2, Tm9sf3, Tcf3, Ric8b, Pde9a, Ctdsp1, Ccnl1, Ccar1, Upf1, Tbp, Pogk, Nova2, Inpp4b, Uhrf2, Pdzrn3, Fgf12, Tnpo1, Syncrip, Steap2, Mtres1,
Msl2, Hs3st5, Arl5a, Ccdc50, Tbc1d5, Pip5k1b, Neto2, Lmtk2, Kcnk9, Gm4925, Dot1l, Birc6, Arl1, Smarcc2, Hsd17b10, D930020B18Rik, Ypel5, Sumo3, Gtsf1, Gm13889, Extl3, Ctbp1, Tut7, Map9, Ice1,
Cerkl, Bmpr1a, Ap3b2, Ago2, Gnb4, Thsd7a, Prkag2, Ppp1cb, Pde10a, Zbtb2, Stim2, Faf1, Chrnb2, Zswim8, Nus1, Ell2, Cdk9, Brd10, 2510009E07Rik, Uba5, Stx6, Dgcr6, Arfgef3, Acad11, Crybg3,
Smap1, Ncald, Fzd7, Dock8, Srsf1, Prkcq, Pkp4, Gng12, Ccdc148, Ahctf1, Pdzd2, Lgalsl, Ermp1, Ppp2ca, Hmga2, Unc80, Morc3, Cpox, Thoc2l, Phactr3, Lrp1, Socs7, Smox, Rbm33, Gxylt2,
Gpr75, Crhbp, Ado, Npas4, Nit2, Brinp1, Add1, Timm8a1, Srbd1, Sptan1, Pip4k2c, Mctp1, Cpne2, Aig1, Acot1, Zfp804a, Zfand6, Zc3hav1l, Sh3rf3, Prdm1, Nfx1, Snx3, Smim14, Fnbp1l, 1700016H13Rik,
Fgd4, Ahcyl2, Sbf2, Glis2, Fbxl5, Fam13c, Ctbp2, Ublcp1, Tax1bp1, Serp1, Plag1, Nanos1, Kansl3, Eif2a, Slc30a5, Rflnb, Nipbl, Psip1, Pmm1, Pced1b, Gjd2, Fam163b, Anp32e, Amigo2, Smarcad1,
Lipo2, Myo3a, Fam135a, Arid1a, Brinp2, Arhgap42, Sarm1, Rwdd1, Phactr2, Map3k1, Kbtbd8, Hmgn2, Fer, Dpp10, Zxdc, Rgs22, Hs3st6, Nup42, Snx18, Ntn4, Hdac2, Eya4, Crybg1, Atxn7l3, Twist1,
Tjp2, Ssb, Cpne3, Uchl3, Snrpf, Eif2ak3, Dtx4, Spopl, Slc16a10, Mapkapk2, Svop, Garem1, Ctdsp2, Cpd, Bend3, Tdrd7, Sema5b, Patl1, Nek7, Gca, Armc1, Whrn, Sytl2, Radil, Pde1b,
Washc5, Tram1, Nsmce2, Mettl9, Hnrnpr, Hnrnpk, Eif3j2, Eif3j1, Slc25a36, Rgs17, Hoxa4, Aven, Vav3, Sec62, Pom121, Mknk2, Kmt5a, Xkr6, Suclg2, Rai14, Kdelr2, Esyt2, Acsl1, 1500009L16Rik, Zfp706,
Tcf7l2, Map3k2, Apbb2, Ust, Mecom, Hs3st2, Grhl2, Cd24a, Tubd1, Rps6kb1, Nxn, Lamc1, Tafa5, Msl1, Hcn1, Tmem278, Shprh, Safb2, Safb, Plekhf2, Pikfyve, Idh1, Fam131b, Amd2, Amd1,
Reps1, Mcmbp, Larp4b, Syde2, Sgo2b, Nrg1, Il6ra, Sppl2b, Sdccag8, Ppfia4, Saxo6, Lsm7, Kif21a, Gyg1, Cep170, Ankhd1, Trmt9b, Trim13, Smarcc1, Runx1t1, Mpdz, Kcnb1, Ino80, Gan, Dll1,
Ctsf, Cdc14b, Ttc3, Pigp, D5Ertd579e, B4galt6, Aff4, Zfp326, Tent5c, Sybu, Kansl1, Inpp4a, Homer1, Dgcr8, Chst9, Arhgef2, Sycp1, Sesn3, Rmi2, Prkacb, Mov10l1, Mideas, Grid2ip, Zc3h7a, Rhoq,
Numbl, Nrip1, Ccdc125, Ankrd50, Tmem215, Mtfr1, Itgav, Garre1, Cep135, Zhx2, Smpd3, Smad5, Slc39a8, Slc38a2, Dync1li2, Zbtb44, Vps4a, Nptxr, Fgfbp3, Fbxo21, Epc2, Xylt1, Tram1l1, Sdhaf2, Rufy3,
Ltbp1, Hint1, Hcfc2, Cpsf7, Abi2, Zdhhc14, Vta1, Vps37a, Slc22a3, Iqcb1, Guf1, Dusp2, Cnot7, Zrsr2-ps1, Jak1, Gpr63, Commd1, Calhm6, Tef, Shb, Pank1, Lpp, Lhx2, Crlf3, Clasp2
